GO Biological Process 2026
Organism: Homo sapiens
Source: Enrichr
Each entry lists genes annotated to a Gene Ontology biological process.

## Retinal Pigment Epithelium Development (GO:0003406)
Genes: CLDN19, CLDN3, MFSD2A, PAX2, TBC1D32

## Retinal Rod Cell Development (GO:0046548)
Genes: BBS4, NRL, RORB, RP1, RPGRIP1, RPGRIP1L, SAMD11, SAMD7

## Cerebellar Purkinje Cell Differentiation (GO:0021702)
Genes: AGTPBP1, ATP7A, CEND1, FAIM2, LHX1

## Retrograde Neuronal Dense Core Vesicle Transport (GO:1990049)
Genes: KIF1A, KIF1B, KIF1C, KIF5A, KIF5B

## Rho-activating G Protein-Coupled Receptor Signaling Pathway (GO:0160221)
Genes: ADGRG1, ADGRL3, ARHGEF1, ARHGEF12, GNA12, GNA13, P2RY8

## Riboflavin Metabolic Process (GO:0006771)
Genes: FLAD1, RFK, SLC52A1, SLC52A2, SLC52A3

## Riboflavin Transport (GO:0032218)
Genes: ABCG2, RTBDN, SLC52A1, SLC52A2, SLC52A3

## Ribonucleoside Diphosphate Metabolic Process (GO:0009185)
Genes: AK4, ENTPD3, ENTPD8, NUDT5, RRM1, RRM2, RRM2B

## Ribonucleoside Monophosphate Biosynthetic Process (GO:0009156)
Genes: ADK, GART, GMPS, PFAS, RFK

## Ribose Phosphate Biosynthetic Process (GO:0046390)
Genes: G6PD, PRPS1, PRPS1L1, PRPS2, PRPSAP1, PRPSAP2

## Ribosomal Large Subunit Export From Nucleus (GO:0000055)
Genes: NMD3, NPM1, NUP88, RAN, SDAD1, XPO1

## Ribosomal Small Subunit Export From Nucleus (GO:0000056)
Genes: LTV1, NOP9, NPM1, NUP88, RAN, RPS15, XPO1

## Roundabout Signaling Pathway (GO:0035385)
Genes: MYO9B, RHOA, ROBO1, SLIT2, SLIT3

## Ruffle Assembly (GO:0097178)
Genes: AIF1, AIF1L, ARF6, INPP5K, PIP5K1A, RAC1

## SA Node Cell Action Potential (GO:0086015)
Genes: ANK2, CACNA1D, CACNA1G, HCN4, KCNA5, SCN3B, SCN5A

## SA Node Cell to Atrial Cardiac Muscle Cell Signaling (GO:0086018)
Genes: ANK2, CACNA1G, HCN4, SCN3B, SCN5A

## Positive Regulation of Multicellular Organism Growth (GO:0040018)
Genes: GH1, GHR, GHRH, GHRHR, GHRL, GHSR, PPIB

## SREBP Signaling Pathway (GO:0032933)
Genes: ARHGEF10L, ERLIN1, ERLIN2, INSIG1, INSIG2, SCAP, SREBF1, SREBF2

## SRP-dependent Cotranslational Protein Targeting to Membrane, Signal Sequence Recognition (GO:0006617)
Genes: SRP14, SRP19, SRP54, SRP68, SRP72, SRP9, SRPRA, SRPRB

## SRP-dependent Cotranslational Protein Targeting to Membrane, Translocation (GO:0006616)
Genes: SEC61A1, SEC61A2, SEC61B, SEC61G, SRP14, SRP54, ZFAND2B

## Salivary Gland Development (GO:0007431)
Genes: FGF10, NKX3-1, TGFB1, TGFB2, TGFB3

## Salivary Gland Morphogenesis (GO:0007435)
Genes: FGFR2, NKX3-1, TGFB1, TGFB2, TGFB3

## ScaRNA Localization to Cajal Body (GO:0090666)
Genes: CCT2, CCT4, DKC1, TCP1, WRAP53

## Schwann Cell Differentiation (GO:0014037)
Genes: ADGRG6, EGR2, ERBB3, GPC1, NF1

## Positive Regulation of Endothelial Cell-Matrix Adhesion (GO:1904906)
Genes: CEACAM6, FUT1, GFUS, LEF1, PLPP3, RIN2, RRAS

## Selenocysteine Incorporation (GO:0001514)
Genes: DIO2, EEFSEC, SARS1, SECISBP2, SELENOT, SEPSECS, TRNAU1AP

## Self Proteolysis (GO:0097264)
Genes: ADGRV1, CAPN1, CAPN3, CAPN7, CARD8, CASP8, NLRP1, TMPRSS6

## Protein Desumoylation (GO:0016926)
Genes: HINT1, SENP1, SENP2, SENP3, SENP5, SENP6, SENP7, USPL1

## Semi-lunar Valve Development (GO:1905314)
Genes: BMP2, BMPR2, RBPJ, TNFRSF1A, TNFRSF1B

## Response to Catecholamine (GO:0071869)
Genes: ADCY6, DRD1, DRD5, GNAS, GNB1, GNG2, NR4A3

## Regulation of pro-B Cell Differentiation (GO:2000973)
Genes: FLCN, FNIP1, HES1, HES5, NOTCH1, NUDT21

## Maintenance of Apical/Basal Cell Polarity (GO:0035090)
Genes: ANK1, CRB2, NHERF1, PDCD6IP, WDR1

## Sensory Perception of Touch (GO:0050975)
Genes: KCNA1, KCNK2, KCNK4, P2RX4, TMEM87A

## Septin Cytoskeleton Organization (GO:0032185)
Genes: ANLN, DOCK7, LRCH3, MYO6, RTKN, WDPCP

## Septin Ring Organization (GO:0031106)
Genes: ANLN, DOCK7, LRCH3, MYO6, RTKN, SEPTIN12

## Serine Transport (GO:0032329)
Genes: SFXN1, SFXN2, SFXN3, SLC1A4, SLC38A2, SLC38A5, SLC7A10

## Serotonin-gated Cation-Selective Signaling Pathway (GO:0140227)
Genes: HTR3A, HTR3B, HTR3C, HTR3D, HTR3E

## Dendrite Extension (GO:0097484)
Genes: AUTS2, CDKL3, LLPH, SH3GL2, SLC9A6, TMEM108

## Short-chain Fatty Acid Catabolic Process (GO:0019626)
Genes: ACADS, CES1, MCEE, PCCA, PCCB

## Short-term Memory (GO:0007614)
Genes: CALB1, CHRNA7, CUX2, NPAS4, SLC2A4

